Organism: Homo sapiens
Source: Harmonizome dataset Pathway Commons Protein-Protein Interactions
Set type: interacting protein
Association: protein-protein associations from low-throughput or high-throughput protein-protein interaction data
Measurement: association by data aggregation

Genes (7):
DAG1, DMD, DTNA, PPP1CA, PPP1CC, PRX, UTRN

Gene set: DRP2
dystrophin related protein 2. Members of the dystrophin family of proteins perform a critical role in the maintenance of membrane-associated complexes at points of intercellular contact in vertebrate cells. The protein encoded by this gene is predicted to resemble certain short C-terminal isoforms of dystrophin and dystrophin-related protein 1 (DRP1 or utrophin). DRP2 is expressed principally in the brain and spinal cord. Two transcript variants encoding different isoforms have been found for this gene. [provided by RefSeq, Jan 2010] (NCBI Entrez Gene Database, 1821)
Link: http://www.ncbi.nlm.nih.gov/gene/1821
